Curated Gene Ontology annotations of one organism
Evidence codes: EXP inferred from experiment; IDA direct assay

diterpenoid biosynthetic process (biological process, GO:0016102)
- CYP76AH1 (Ferruginol synthase): involved in, IDA PMID:23812755; involved in, IDA PMID:27703160

sesquiterpenoid biosynthetic process (biological process, GO:0016106)
- STPS2 ((-)-5-epieremophilene synthase STPS2): involved in, IDA PMID:28487717
- STPS1 ((-)-5-epieremophilene synthase STPS1): involved in, IDA PMID:28487717
- STPS3 ((-)-5-epieremophilene synthase STPS3): involved in, IDA PMID:28487717

terpenoid biosynthetic process (biological process, GO:0016114)
- CYP76AH3 (Sugiol synthase): involved in, IDA PMID:26682704
- CYP76AK1 (11-hydroxysugiol 20-monooxygenase): involved in, IDA PMID:26682704

copalyl diphosphate synthase activity (molecular function, GO:0050559)
- CPS1 (Copalyl diphosphate synthase CPS1, chloroplastic): enables, EXP PMID:19905026

ent-copalyl diphosphate synthase activity (molecular function, GO:0009905)
- CPS5 (Ent-copalyl diphosphate synthase, chloroplastic): enables, EXP PMID:26971881; enables, EXP PMID:26077765

ent-kaurene oxidase activity (molecular function, GO:0052615)
- KO (Ent-kaurene oxidase): enables, EXP PMID:26971881

ent-kaurene synthase activity (molecular function, GO:0009899)
- KS (Ent-kaur-16-ene synthase, chloroplastic): enables, EXP PMID:26971881

heme binding (molecular function, GO:0020037)
- CYP76AH1: enables, IDA PMID:30837155

miltiradiene synthase activity (molecular function, GO:0062205)
- KSL1 (Miltiradiene synthase KSL1, chloroplastic): enables, EXP PMID:19905026

oxidoreductase activity, acting on paired donors, with incorporation or reduction of molecular oxygen, reduced flavin or flavoprotein as one donor, and incorporation of one atom of oxygen (molecular function, GO:0016712)
- CYP76AH3: enables, IDA PMID:26682704
- CYP76AK1: enables, IDA PMID:26682704
- CYP76AH1: enables, IDA PMID:23812755; enables, IDA PMID:27703160

terpene synthase activity (molecular function, GO:0010333)
- STPS2: enables, IDA PMID:28487717
- STPS1: enables, IDA PMID:28487717
- STPS3: enables, IDA PMID:28487717

Organism: Salvia miltiorrhiza
